Curated gene-disease associations, DisGeNET
Organism: Homo sapiens

Pili torti-deafness syndrome: BCS1L
Pinprick Sensation Diminished: CSF3, TTPA
Pitt-Hopkins-Like Syndrome 1: CNTNAP2
Pituitary Apoplexy: CRH
Pituitary Diseases: LEPR
Pituitary Dwarfism Type 3: PROP1
Pituitary Hormone Deficiency, Combined, 3: LHX3
Pituitary dwarfism: POU1F1, RNPC3
Pituitary hormone deficiency: KCNQ1, TCF7L1
Pityriasis Rubra Pilaris: CARD14
Placental Steroid Sulfatase Deficiency: STS
Plagiocephaly, Nonsynostotic: FGFR2
Plantar Lipomatosis, Unusual Facies, and Developmental Delay: TBL1XR1
Plaque, Amyloid: APP, MAOB
Plasma Cell Granuloma, Pulmonary: ALK, PPFIBP1
Plasminogen Activator Inhibitor-1 Deficiency: SERPINE1
Plasminogen Deficiency, Type I: PLG
Platelet Disorder, Familial, with Associated Myeloid Malignancy: RUNX1, ETV6, ANKRD26
Platelet Glycoprotein IV Deficiency: CD36
Platelet Storage Pool Deficiency: GFI1B
Platelet alpha-Granule Deficiency: NBEAL2, GFI1B
Platelet-Activating Factor Acetylhydrolase Deficiency: PLA2G7
Platyspondylic Lethal Skeletal Dysplasia, Torrance Type: COL2A1
Pleomorphic Lipoma: PTEN, BAP1
Pleural Neoplasms: NF2, SPP1
Pleural Rub: GSTP1, IL4
Pleural effusion disorder: TNF
Pleuropericarditis: PRG4
Pleuropulmonary blastoma: DICER1
Plexiform Neurofibroma: AXL
Pneumococcal Infections: TIRAP
Pneumonia, Interstitial: COPA, SOD2
Pneumonia, Viral: ACE
Pneumothorax: FLCN
Poikiloderma of Kindler: FERMT1
Poikiloderma with Neutropenia: USB1
Pointed chin: ACTG1
Poisoning by fluorouracil: DPYD, TYMS
Polio and Post-Polio Syndrome: IRF6
Poliomyelitis: PVR
